Organism: Drosophila melanogaster
Source: Gene Ontology annotations
Aspect: molecular function
Evidence codes: IBA biological aspect of ancestor; ISS sequence or structural similarity

Genes annotated directly (1):
- kmr (kramer): enables, ISS PMID:31091453

Genes annotated directly: enables, ISS; IBA (17):
- CG10026 (uncharacterized protein)
- CG10237 (uncharacterized protein)
- CG10300 (uncharacterized protein)
- CG10301 (uncharacterized protein)
- CG10657 (uncharacterized protein)
- CG12926 (uncharacterized protein)
- CG1902 (uncharacterized protein)
- CG2663 (uncharacterized protein)
- CG30339 (uncharacterized protein)
- CG3091 (uncharacterized protein)
- CG31636 (uncharacterized protein)
- CG3191 (uncharacterized protein)
- CG33514 (uncharacterized protein)
- CG33965 (uncharacterized protein)
- CG33966 (uncharacterized protein)
- CG3823 (uncharacterized protein)
- Cralbp (Cellular retinaldehyde binding protein)

Genes annotated directly: enables, IBA (5):
CG11550, CG31826, CG5958, CG5973, pinta

Further genes annotated to more specific terms (25):
- Abp1 (Actin binding protein 1)
- Atg18a (Autophagy-related 18a)
- Atg18b (Autophagy-related 18b)
- beta-Spec (beta Spectrin)
- bnk (bottleneck)
- CG11975 (uncharacterized protein)
- CG15822 (uncharacterized protein)
- CG42638 (uncharacterized protein)
- dia (diaphanous)
- Exo70 (Exocyst 70)
- fliI (flightless I)
- Gel (Gelsolin)
- lap (like-AP180)
- Moe (Moesin)
- Myd88 (Myd88)
- Myo31DF (Myosin 31DF)
- Myo61F (Myosin 61F)
- nwk (nervous wreck)
- qua (quail)
- Sec3 (Secretory 3)
- SH3PX1 (SH3 and PX domain containing 1)
- Sin1 (SAPK-interacting protein 1)
- snz (snazarus)
- Svil (Supervillin)
- Trpml (Transient receptor potential cation channel, mucolipin)

GO term: phosphatidylinositol bisphosphate binding
Binding to phosphatidylinositol bisphosphate.
Identifier: GO:1902936
Parent terms: is a anion binding
Child terms with annotated genes: phosphatidylinositol-4,5-bisphosphate binding (20); phosphatidylinositol-3,4-bisphosphate binding (3); phosphatidylinositol-3,5-bisphosphate binding (7)
